Organism: Gallus gallus
Source: Gene Ontology annotations
Aspect: biological process
Evidence codes: IBA biological aspect of ancestor; IEA electronic annotation

Genes annotated directly (2):
- DHODH (dihydroorotate dehydrogenase (quinone)): involved in, IEA; IBA
- CAD (carbamoyl-phosphate synthetase 2, aspartate transcarbamylase, and dihydroorotase): involved in, IEA; IBA

Genes annotated directly: involved in, IEA (6):
CMPK1 CPS1 MTOR SHMT1 TYMS UMPS

GO term: 'de novo' pyrimidine nucleobase biosynthetic process
The chemical reactions and pathways resulting in the formation of pyrimidine nucleobases, 1,3-diazine, organic nitrogenous bases, beginning with the synthesis of a pyrimidine ring from simpler precursors.
Identifier: GO:0006207
Synonyms: 'de novo' pyrimidine base anabolism; 'de novo' pyrimidine base biosynthesis; 'de novo' pyrimidine base biosynthetic process; 'de novo' pyrimidine base formation; 'de novo' pyrimidine base synthesis
Parent terms: is a pyrimidine nucleobase biosynthetic process
